lens fiber cell apoptotic process
Mus musculus, Gene Ontology annotations

Any apoptotic process in a lens fiber cell. Lens fiber cells are elongated, tightly packed cells that make up the bulk of the mature lens in a camera-type eye.

Identifier: GO:1990086
Parent terms: is a epithelial cell apoptotic process
Aspect: biological process
Evidence codes: IDA direct assay

Genes annotated directly (4):
- Tgfbr2 (transforming growth factor, beta receptor II): acts upstream of or within, IDA PMID:11641223
- Six3 (sine oculis-related homeobox 3): involved in, IDA PMID:12072567
- E2f2 (E2F transcription factor 2): acts upstream of or within, IDA PMID:11095619
- E2f1 (E2F transcription factor 1): acts upstream of or within, IDA PMID:11095619
